negative regulation of glycogen biosynthetic process
Homo sapiens, Gene Ontology annotations

Any process that stops, prevents, or reduces the frequency, rate or extent of the chemical reactions and pathways resulting in the formation of glycogen.

Identifier: GO:0045719
Synonyms: down regulation of glycogen biosynthetic process; down-regulation of glycogen biosynthetic process; downregulation of glycogen biosynthetic process; negative regulation of glycogen anabolism; negative regulation of glycogen biosynthesis; negative regulation of glycogen formation
Parent terms: is a regulation of glycogen biosynthetic process; is a negative regulation of macromolecule biosynthetic process; is a negative regulation of glycogen metabolic process
Regulates: negatively regulates glycogen biosynthetic process
Aspect: biological process
Evidence codes: IBA biological aspect of ancestor; IDA direct assay; IEA electronic annotation; IMP mutant phenotype; ISS sequence or structural similarity; TAS traceable author statement

Genes annotated directly (10):
- ENPP1 (ectonucleotide pyrophosphatase/phosphodiesterase 1): involved in, IDA PMID:11289049
- MIR1271 (microRNA 1271): acts upstream of, IDA (occurs in hepatocyte) PMID:27613089
- GRB10 (growth factor receptor bound protein 10): involved in, ISS
- INPP5K (inositol polyphosphate-5-phosphatase K): involved in, IDA PMID:12556481; IBA; IEA
- MIR195 (microRNA 195): acts upstream of, IMP (occurs in liver) PMID:25240198
- GSK3B (glycogen synthase kinase 3 beta): involved in, TAS PMID:19366350; IEA
- SELENOS (selenoprotein S): involved in, TAS PMID:12663463
- GSK3A (glycogen synthase kinase 3 alpha): involved in, TAS PMID:19366350; IEA
- PASK (PAS domain containing serine/threonine kinase): involved in, IDA PMID:16275910; IBA
- MIR15B (microRNA 15b): acts upstream of, IMP (occurs in liver) PMID:26179126
